Muscle cells, Embryonic stem cells
Homo sapiens, singleCellBase

Subtypes: Cardiac/skeletal muscle; Smooth muscle
Papers: Defifining the Teratoma as a Model for Multi-lineage Human Development
Tissue: Embryonic stem cells

Markers, PMID 33152263 (2):
PAX7, MYOD1

Markers, PMID 33152263 (3):
MYOD1, TNNI1, TNNT2

Markers, PMID 33152263 (2):
- RGS5 (regulator of G protein signaling 5)
- ACTA2 (actin alpha 2, smooth muscle)
